gluconeogenesis (GO:0006094)
Rattus norvegicus, miEAA, GO Annotations indirect mature

microRNAs (3):
- rno-miR-214-3p
- rno-miR-25-3p
- rno-miR-27a-3p
